increased B cell apoptosis
Mus musculus, Mouse Genome Informatics, Mammalian Phenotype annotations of single-gene genotypes

increase in the timing or the number of B cells undergoing programmed cell death

Identifier: MP:0008782
Synonyms: increased B lymphocyte apoptosis; increased B-cell apoptosis; increased B-lymphocyte apoptosis
Parent terms: is a increased apoptosis; is a abnormal B cell apoptosis

Genes whose perturbation gives this phenotype (30):
- Igha (immunoglobulin heavy constant alpha): Igha<tm1(Myc)Janz>/Igha<+> PMID:15199411
- Sfn (stratifin): Sfn<tm1Mak>/Sfn<tm1Mak> PMID:21205887
- Smad7 (SMAD family member 7): Smad7<tm1Rheu>/Smad7<tm1Rheu> PMID:16709837
- Stat6 (signal transducer and activator of transcription 6): Stat6<tm1Jni>/Stat6<tm1Jni> PMID:19147789
- Parp14 (poly (ADP-ribose) polymerase family, member 14): Parp14<Gt(OST415485)Lex>/Parp14<Gt(OST415485)Lex> PMID:19147789
- Spib (Spi-B transcription factor (Spi-1/PU.1 related)): Spib<tm1Mcs>/Spib<tm1Mcs> PMID:9384589
- Sh3bp2 (SH3-domain binding protein 2): Sh3bp2<tm1Rtpl>/Sh3bp2<tm1Rtpl> PMID:17283041
- Bcl2 (B cell leukemia/lymphoma 2): Bcl2<tm1Dlo>/Bcl2<tm1Dlo> PMID:11709185; Bcl2<tm1Lbox>/Bcl2<tm1Lbox> PMID:16982684
- Ets1 (Ets proto-oncogene 1, transcription factor): Ets1<tm1Fwa>/Ets1<tm1Fwa> PMID:15384043
- Cd22 (CD22 antigen): Cd22<tm1Eac>/Cd22<tm1Eac> PMID:18354178; Cd22<tm3Lnit>/Cd22<tm3Lnit> PMID:23836650
- Mirc1: Mirc1<tm1.2Tyj>/Mirc1<tm1.2Tyj> PMID:18329372; Mirc1<tm1.3Tyj>/Mirc1<tm1.3Tyj> PMID:18329372; Mirc1<tm1.1Aven>/Mirc1<tm1.1Aven> PMID:26029871; 1 more
- Gt(ROSA)26Sor (gene trap ROSA 26, Philippe Soriano): Gt(ROSA)26Sor<tm2(Mirn150)Rsky>/Gt(ROSA)26Sor<tm2(Mirn150)Rsky> PMID:17923094; Gt(ROSA)26Sor<tm2.1(Mirn150)Rsky>/Gt(ROSA)26Sor<tm2.1(Mirn150)Rsky> PMID:17923094
- Fnip1 (folliculin interacting protein 1): Fnip1<LPAB.1>/Fnip1<LPAB.1> PMID:22608497; Fnip1<Gt(RRM154)Byg>/Fnip1<Gt(RRM154)Byg> PMID:22709692; Fnip1<tm1.2Baba>/Fnip1<tm1.2Baba> PMID:22709692
- Blnk (B cell linker): Blnk<tm1Dkit>/Blnk<tm1Dkit> PMID:16481047; Blnk<tm1Kplm>/Blnk<tm1Kplm> PMID:16585562
- Nfkbid (nuclear factor of kappa light polypeptide gene enhancer in B cells inhibitor, delta): Nfkbid<m1Btlr>/Nfkbid<m1Btlr> PMID:22761313
- Adgrg3 (adhesion G protein-coupled receptor G3): Adgrg3<tm1Zgwg>/Adgrg3<tm1Zgwg> PMID:24113187
- Terc (telomerase RNA component): Terc<tm1Rdp>/Terc<tm1Rdp> PMID:10654945
- Tlr2 (toll-like receptor 2): Tlr2<tm1Aki>/Tlr2<tm1Aki> PMID:16118350
- Peli1 (pellino 1): Peli1<tm1Tigm>/Peli1<tm1Tigm> PMID:19734906
- Syk (spleen tyrosine kinase): Syk<tm2.1(ZAP70)Fkfr>/Syk<tm2.1(ZAP70)Fkfr> PMID:22728826
- Pou2af1 (POU domain, class 2, associating factor 1): Pou2af1<tm1Pjln>/Pou2af1<tm1Pjln> PMID:11238890
- Zfp574 (zinc finger protein 574): Zfp574<em1Btlr>/Zfp574<em1Btlr> PMID:39047044
- Myc (Myc proto-oncogene, bHLH transcription factor): Myc<tm1Lbox>/Myc<tm1Lbox> PMID:15687498
- Cxcl12 (C-X-C motif chemokine ligand 12): Cxcl12<tm3.1(HBEGF/EGFP)Tng>/Cxcl12<+> PMID:20850355
- Fam72a (family with sequence similarity 72, member A): Fam72a<tm1.1(KOMP)Vlcg>/Fam72a<tm1.1(KOMP)Vlcg> PMID:34819670
- Igh (immunoglobulin heavy chain complex): Igh<tm1(Myc)Janz>/Igh<+> PMID:15735016; Igh<tm1Mnz>/Igh<tm1Mnz> PMID:11896394
- Plcg2 (phospholipase C, gamma 2): Plcg2<tm1Jni>/Plcg2<tm1Jni> PMID:12928432
- Prkcd (protein kinase C, delta): Prkcd<tm1Qxu>/Prkcd<tm1Qxu> PMID:11976686
- Micu1 (mitochondrial calcium uptake 1): Micu1<em#Fink>/Micu1<em#Fink> PMID:27477272
- Faim (Fas apoptotic inhibitory molecule): Faim<tm1Kplm>/Faim<tm1Kplm> PMID:19300454
